Organism: Mus musculus
Source: MSigDB 2026.2.Mm, GO biological process

Members (50):
Lrrc7 Grin2b Srf Slc24a2 Grid2 Sorcs2 Adcy8 Cnr1 App Cd38 Nr3c1 Shank3 Calm3 Adora1 Arc Iqsec2 Abhd6 Ntrk2 Pirb Vps13a Sorcs3 Kcnb1 Gnal Grm5 Bcl2l1
Prrt1 Plk2 Drd5 Gria1 Mgll Dgki Drd1 Cbln1 Stxbp1 Calm2 Gria2 Ager Fmr1 Ptk2b Calm1 Slc24a1 Shank2 Stau2 Pten Mapt Ppp1r9a Pick1 Grid2ip Grm2 Arf1

Gene set: GOBP_LONG_TERM_SYNAPTIC_DEPRESSION
long-term synaptic depression
Exact source: GO:0060292
